cell proliferation involved in kidney development
Mus musculus, Gene Ontology annotations

The multiplication or reproduction of cells, resulting in the expansion of the population in the kidney.

Identifier: GO:0072111
Parent terms: is a cell population proliferation; part of kidney development
Child terms with annotated genes: glomerular mesangial cell proliferation (3); kidney mesenchymal cell proliferation (3); mesenchymal cell proliferation involved in ureteric bud development (2); cell proliferation involved in metanephros development (8)
Aspect: biological process
Evidence codes: IMP mutant phenotype

Genes annotated directly (2):
- Gpc3 (glypican 3): acts upstream of or within, IMP PMID:11180950
- Osr1 (odd-skipped related transcription factor 1): involved in, IMP PMID:16790474

Further genes annotated to more specific terms (8):
- Bmp2 (bone morphogenetic protein 2)
- Bmp7 (bone morphogenetic protein 7)
- Egr1 (early growth response 1)
- Pdgfb (platelet derived growth factor subunit B)
- Pdgfrb (platelet derived growth factor receptor, beta polypeptide)
- Ptch1 (patched 1)
- Shh (sonic hedgehog signaling molecule)
- Stat1 (signal transducer and activator of transcription 1)
